Gene set: EIF3I
Organism: Homo sapiens
Source: Harmonizome dataset MSigDB Cancer Gene Co-expression Modules
Set type: co-expressed gene
Association: gene-gene associations by co-expression of genes across collections of microarray samples
Measurement: gene expression by microarray or RNA-seq
eukaryotic translation initiation factor 3, subunit I.  (NCBI Entrez Gene Database, 8668)
Link: http://www.broadinstitute.org/gsea/msigdb/cards/MORF_EIF3S2

Genes (244):
AATF, ACLY, ACP1, AFG3L2, AK2, AKR7A2, ALG3, ANAPC5, AP3S1, ARIH2, ATF4, ATP5F1A, ATP5F1D, ATP5MC1, ATP5MC3, ATP5PO, ATXN10, BAG6, BAZ1B, BRD8, BUB3, CAD, CAPRIN1, CAPZA1, CBX3,
CCT2, CCT4, CCT7, CDK2, CDV3, CEBPZ, CELA2A, CHAF1A, CIAO1, CLNS1A, CLPP, COPS2, COQ9, CS, CSK, CSNK2B, CTDNEP1, CYC1, CYCS, DAP3, DCTD, DDOST, DDX19B, DDX39A, DDX49,
DEAF1, DEK, DEXI, DGUOK, DKC1, DNAJC8, DNMT1, DOCK3, DRG1, DUT, EBP, EIF1AX, EIF2S2, EIF3D, EIF3H, EIF3I, EIF3K, EIF3M, EIF4A1, EIF4EBP2, EIF4H, EPRS1, ESD, FAM168B, FBL,
FH, FIBP, FUS, G3BP2, GANAB, GCN1, GNB1, GNB2, GNG5, GPAA1, GPI, GPN1, GTF2A2, H2AZ1, HADH, HADHA, HCCS, HDAC2, HNRNPA2B1, HNRNPAB, HNRNPC, HNRNPD, HNRNPR, HSP90B1, HSPE1,
HUWE1, IARS1, IDH3B, IFRD1, ILF2, ILF3, IMMT, IMPDH1, IMPDH2, KHDRBS1, LDHA, LDHB, LRPPRC, LSM2, LSM4, LSM7, LYPLA1, MAP2K2, MCM2, MDH1, MLEC, MRPL9, MRPS18B, MRPS27, MTREX,
MYDGF, NAE1, NAP1L1, NAP1L4, NDUFA7, NDUFS2, NDUFS5, NDUFV1, NONO, NPM3, NSA2, NUCLEOLIN, NUDC, NUDT1, NUP188, OXA1L, PABPC4, PABPN1, PARK7, PCMT1, PDHB, PDIA6, PGK1, PHB2, PIN1,
PKMYT1, POLE3, POLR2A, POLR2C, POLR2I, POM121, PPIB, PPIE, PPM1G, PPP1CC, PPP2R1A, PRKAG1, PRKDC, PRPF31, PRPF8, PRPS2, PSMA1, PSMB2, PSMB7, PSMD2, PTDSS1, PTGES3, RAD23A, RAD54L, RFC4,
RHEB, RNPEP, RNPS1, RO60, RPA2, RPIA, RPL14, RPN1, RSL1D1, RUVBL2, SAFB, SAMM50, SDHB, SERBP1, SERP1, SET, SF3A2, SLC25A3, SLC25A5, SLC3A2, SLC4A2, SNRNP200, SNRPA, SNRPE, SOD1,
SREBF2, SRM, SRP72, SRRM1, SRSF9, SSB, SSBP1, SSRP1, STARD7, SUMO2, TARS1, TBL3, TCEA1, TCOF1, TCP1, THOP1, TIMM17A, TOMM20, TOMM70, TUBA3C, TUFM, TXLNA, TXNL4A, U2AF1, UBA2,
UBE2I, UBE2L3, UQCRFS1, UQCRH, VARS1, VDAC1, VDAC2, VDAC3, WDR18, XPO1, XPO7, XRCC5, XRCC6, YARS1, YBX1, YWHAQ, ZBTB35, ZC3H15, ZPR1
